regulation of Notch signaling pathway
Homo sapiens, Gene Ontology annotations

Any process that modulates the frequency, rate or extent of the Notch signaling pathway.

Identifier: GO:0008593
Synonyms: regulation of N signaling pathway; regulation of N signalling pathway; regulation of Notch signalling pathway
Parent terms: is a regulation of signal transduction
Regulates: regulates Notch signaling pathway
Child terms with annotated genes: negative regulation of Notch signaling pathway (37); positive regulation of Notch signaling pathway (45)
Aspect: biological process
Evidence codes: IBA biological aspect of ancestor; IDA direct assay; IEA electronic annotation; IGI genetic interaction; IMP mutant phenotype; ISS sequence or structural similarity

Genes annotated directly (14):
- CD46 (CD46 molecule): involved in, IDA (occurs in T-helper 1 cell) PMID:23086448
- LFNG (LFNG O-fucosylpeptide 3-beta-N-acetylglucosaminyltransferase): involved in, ISS; IBA; IEA
- DTX1 (deltex E3 ubiquitin ligase 1): involved in, IGI with UniProtKB:Q01705 PMID:11564735
- ADAM10 (ADAM metallopeptidase domain 10): involved in, IEA
- PRAG1 (PEAK1 related, kinase-activating pseudokinase 1): involved in, ISS; IEA
- SREBF2 (sterol regulatory element binding transcription factor 2): involved in, ISS
- TSPEAR (thrombospondin type laminin G domain and EAR repeats): involved in, IMP PMID:27736875
- YJEFN3 (YjeF N-terminal domain containing 3): involved in, ISS
- DTX3 (deltex E3 ubiquitin ligase 3): involved in, IMP PMID:31854042
- GALNT11 (polypeptide N-acetylgalactosaminyltransferase 11): involved in, ISS; IBA
- MFNG (MFNG O-fucosylpeptide 3-beta-N-acetylglucosaminyltransferase): involved in, ISS; IBA; IEA
- RFNG (RFNG O-fucosylpeptide 3-beta-N-acetylglucosaminyltransferase): involved in, ISS; IBA; IEA
- SYNJ2BP (synaptojanin 2 binding protein): involved in, IMP PMID:24025447
- POFUT1 (protein O-fucosyltransferase 1): involved in, IMP PMID:28334865; IBA

Genes annotated directly: involved in, IBA (4):
- LLGL1 (LLGL scribble cell polarity complex component 1)
- LLGL2 (LLGL scribble cell polarity complex component 2)
- NEURL1 (neuralized E3 ubiquitin protein ligase 1)
- NLE1 (notchless homolog 1)

Shown not to apply (1):
TSPAN15

Further genes annotated to more specific terms (78):
RHBDF2 JAG1 MESP1 ROBO2 EPN2 RMP64 OVOL2 CCNC ENHO ACVRL1 MIR200C RITA1 KIT HEY1 DLL4 ROBO1 TGFB2 NOD2 ARRDC1 POGLUT1 HES5 NOTCH2NLA MIR212 WWP2 AAK1
AKT1 MIR1224 WNT1 TM2D1 ZMIZ1 EGFL7 MIR126 GATA5 CCN3 MRPL4 HEY2 KCTD1 GDPD5 TM2D3 PDCD10 NOS3 YAP1 SRC TSPAN15 GDF2 STAT3 GATA2 NOTCH2NLB ZBTB7A TSPAN14
CHAC1 CBFA2T2 HES1 NRARP DLL3 FBXW7 DLK2 MIR141 TCIM DLK1 IL6ST TM2D2 CDK3 ITGB1BP1 MAGEA1 METTL3 PRKCI TSPAN5 BMP2K YTHDF2 MMP14 BEND6 TP63 ARRB1 DLL1
JAG2 HIF1AN NOTCH2NLC
